GO term: regulation of monocyte chemotaxis
Species: Mus musculus
Database: Gene Ontology annotations
Description: Any process that modulates the frequency, rate, or extent of monocyte chemotaxis.
Identifier: GO:0090025
Parent terms: is a regulation of leukocyte chemotaxis; is a regulation of mononuclear cell migration
Regulates: regulates monocyte chemotaxis
Child terms with annotated genes: positive regulation of monocyte chemotaxis (23); negative regulation of monocyte chemotaxis (6)
Aspect: biological process
Evidence codes: ISO sequence orthology

Genes annotated directly (2):
- Lyn (Lyn proto-oncogene, Src family tyrosine kinase): involved in, ISO
- Ninj1 (ninjurin 1): involved in, ISO

Further genes annotated to more specific terms (29):
Ccl1, App, Ccl2, Cxcl10, Defb25, Tnfsf18, Slamf8, Cx3cr1, S100a14, Ano6, Fpr2, Ccl5, Ccn3, Pla2g7, Creb3, Serpine1, Aif1, Cxcl17, Ccr1l1, Ccr1, Dusp1, Nbl1, Slit2, Hmgb1, Ccr2,
Mospd2, Grem1, Cxcl12, Lgmn
